Organism: Homo sapiens
Source: Harmonizome dataset GAD Gene-Disease Associations
Set type: disease
Association: gene-disease associations curated from genetic association studies
Measurement: genetic association by data aggregation from genome-wide association and other genetic association studies

Genes (1):
- CCR5 (C-C motif chemokine receptor 5)

Set: plague
A primary bacterial infectious disease that results_in infection, located_in lymph node, located_in vasculature or located_in lungs, has_material_basis_in Yersinia pestis, which is transmitted_by oriental rat flea (Xenopsylla cheopis) infected by feeding on rodents and other mammals, transmitted_by air, transmitted_by direct contact or transmitted_by ingestion of contaminated undercooked food. (Human Disease Ontology, DOID_3482)
